# connective tissue disease

Organism: Rattus norvegicus
Source: Rat Genome Database disease ontology annotations
Further genes annotated only to more specific terms: 4374
Evidence codes: ISO sequence orthology

A musculoskeletal system disease that affects tissues such as skin, tendons, and cartilage.

Genes annotated directly (69):
- Acta2 (actin alpha 2, smooth muscle): ISO from ClinVar PMID:15138499
- Alpl (alkaline phosphatase, biomineralization associated): ISO from ClinVar PMID:25741868
- Arsl (arylsulfatase L): ISO from ClinVar PMID:25741868
- Cbs (cystathionine beta synthase): ISO from ClinVar PMID:21957013
- Col11a1 (collagen type XI alpha 1 chain): ISO from ClinVar PMID:15922184
- Col11a2 (collagen type XI alpha 2 chain): ISO from ClinVar PMID:15922184
- Col1a1 (collagen type I alpha 1 chain): ISO from ClinVar PMID:16879195
- Col1a2 (collagen type I alpha 2 chain): ISO from ClinVar PMID:11007540
- Col2a1 (collagen type II alpha 1 chain): ISO from ClinVar PMID:12205109
- Col3a1 (collagen type III alpha 1 chain): ISO from ClinVar PMID:22001912
- Col5a1 (collagen type V alpha 1 chain): ISO from ClinVar PMID:10796876
- Col5a2 (collagen type V alpha 2 chain): ISO from ClinVar PMID:17576681
- Col9a1 (collagen type IX alpha 1 chain): ISO from ClinVar PMID:11308397
- Col9a2 (collagen type IX alpha 2 chain): ISO from ClinVar PMID:11565064
- Col9a3 (collagen type IX alpha 3 chain): ISO from ClinVar PMID:11565064
- Comp (cartilage oligomeric matrix protein): ISO from ClinVar PMID:17576681
- Ddr2 (discoidin domain receptor tyrosine kinase 2): ISO from ClinVar PMID:25741868
- Dym (dymeclin): ISO from ClinVar PMID:25741868
- Ebp (EBP, cholestenol delta-isomerase): ISO from ClinVar PMID:10391219
- Efemp1 (EGF-like fibulin extracellular matrix protein 1): ISO from ClinVar PMID:22031286
- Eif2ak3 (eukaryotic translation initiation factor 2 alpha kinase 3): ISO from ClinVar PMID:25741868
- Fbn1 (fibrillin 1): ISO from ClinVar PMID:10229672
- Fbn2 (fibrillin 2): ISO from ClinVar PMID:16835936
- Fgfr3 (fibroblast growth factor receptor 3): ISO from ClinVar PMID:10
- Flna (filamin A): ISO from ClinVar PMID:18414213
- Flnb (filamin B): ISO from ClinVar PMID:14991055; ISO from ClinVar PMID:25741868
- Hspg2 (heparan sulfate proteoglycan 2): ISO from ClinVar PMID:16927315; ISO from ClinVar PMID:25741868
- Ift122 (intraflagellar transport 122): ISO from ClinVar PMID:25741868
- Ift43 (intraflagellar transport 43): ISO from ClinVar PMID:16199547
- Lbr (lamin B receptor): ISO from ClinVar PMID:25741868
- Lifr (LIF receptor subunit alpha): ISO from ClinVar PMID:25741868
- Ltf (lactotransferrin): ISO PMID:8296641
- Matn3 (matrilin 3): ISO from ClinVar PMID:25741868
- Mfap5 (microfibril associated protein 5): ISO from ClinVar PMID:25741868
- Myh11 (myosin heavy chain 11): ISO from ClinVar PMID:25741868
- Mylk (myosin light chain kinase): ISO from ClinVar PMID:25741868
- Nek1 (NIMA-related kinase 1): ISO from ClinVar PMID:25741868
- Nkx3-2 (NK3 homeobox 2): ISO from ClinVar PMID:25741868
- Notch1 (notch receptor 1): ISO from ClinVar PMID:15472075
- Nsdhl (NAD(P) dependent 3-beta-hydroxysteroid dehydrogenase NSDHL): ISO from ClinVar PMID:25741868
- Ntm (neurotrimin): ISO from ClinVar PMID:25741868
- Pex7 (peroxisomal biogenesis factor 7): ISO from ClinVar PMID:25741868
- Pmepa1 (prostate transmembrane protein, androgen induced 1): ISO from ClinVar PMID:25741868
- Prkg1 (protein kinase cGMP-dependent 1): ISO from ClinVar PMID:25741868
- Pth1r (parathyroid hormone 1 receptor): ISO from ClinVar PMID:25741868
- Shox1 (SHOX homeobox 1): ISO from ClinVar PMID:25659810
- Slc26a2 (solute carrier family 26 member 2): ISO from ClinVar PMID:10465113
- Slc35d1 (solute carrier family 35 member D1): ISO from ClinVar PMID:25741868
- Slc39a13 (solute carrier family 39 member 13): ISO from CTD PMID:18985159; ISO from ClinVar PMID:25741868
- Smad3 (SMAD family member 3): ISO from ClinVar PMID:25741868
- Snrpa (small nuclear ribonucleoprotein polypeptide A): ISO PMID:2968364
- Snrpa1 (small nuclear ribonucleoprotein polypeptide A'): ISO PMID:2968364
- Snrpb2 (small nuclear ribonucleoprotein polypeptide B2): ISO PMID:2968364
- Snrpc (small nuclear ribonucleoprotein polypeptide C): ISO PMID:2968364
- Snrpd1 (small nuclear ribonucleoprotein D1 polypeptide): ISO PMID:2477448
- Sox9 (SRY-box transcription factor 9): ISO from ClinVar PMID:15806394
- Tgfb2 (transforming growth factor, beta 2): ISO from ClinVar PMID:25741868
- Tgfbr1 (transforming growth factor, beta receptor 1): ISO from ClinVar PMID:25741868
- Tgfbr2 (transforming growth factor, beta receptor 2): ISO from ClinVar PMID:15235604
- Tgfbr3 (transforming growth factor beta receptor 3): ISO from ClinVar PMID:25741868
- Tnfrsf11b (TNF receptor superfamily member 11B): ISO from ClinVar PMID:25741868
- Tpsab1 (tryptase alpha/beta 1): ISO from CTD PMID:27749843
- Trip11 (thyroid hormone receptor interactor 11): ISO from ClinVar PMID:25741868
- Trpv4 (transient receptor potential cation channel, subfamily V, member 4): ISO from ClinVar PMID:22419508
- Ttc21b (tetratricopeptide repeat domain 21B): ISO from ClinVar PMID:18414213
- Wdr19 (WD repeat domain 19): ISO from ClinVar PMID:17576681
- Wdr35 (WD repeat domain 35): ISO from ClinVar PMID:25741868
- Wnk4 (WNK lysine deficient protein kinase 4): ISO from ClinVar PMID:25741868
- Wnt1 (Wnt family member 1): ISO from ClinVar PMID:25741868

Identifier: DOID:65
Synonyms: connective tissue diseases; connective tissue disorder; disorder of connective tissue
Parent terms: is a musculoskeletal system disease; is a Skin and Connective Tissue Diseases
Child terms with annotated genes: cutaneous lupus erythematosus (13); arterial tortuosity syndrome (5); autoimmune disease of skin and connective tissue (210); BCARD syndrome (1); arterial tortuosity-bone fragility syndrome (1); bone disease (3948); Stickler syndrome (11); congenital vertical talus (13); hyaline fibromatosis syndrome (3); dermatomyositis (41); Osteopoikilosis (2); cartilage disease (509); fibrodysplasia ossificans progressiva (3); ochronosis (1); rheumatic disease (756); synovitis (9); pseudoxanthoma elasticum (14); bursitis (2); interstitial lung disease (432); mucinoses (27); cutis laxa (46); cellulitis (21); Noonan syndrome (42); dental pulp disease (10); lipodystrophy (52); bullous skin disease (105); collagen disease (275); Peyronie's disease (2); Marden-Walker Syndrome (1); Connective Tissue Neoplasms (2018); VISS syndrome (1); Anetoderma (2); systemic lupus erythematosus (212); homocystinuria (20); fasciitis (1)
